# familial restrictive cardiomyopathy 3

Organism: Mus musculus
Source: Alliance of Genome Resources disease annotations
Evidence codes: IEA electronic annotation

A restrictive cardiomyopathy that has material basis in heterozygous mutation in the TNNT2 gene on chromosome 1q32.1.

Associated genes (1):
- Tnnt2 (troponin T2, cardiac): implicated via orthology, IEA based on TNNT2 (Hsa)

Identifier: DOID:0111427
Synonyms: RCM3; restrictive cardiomyopathy 3
Parent terms: is a restrictive cardiomyopathy
